# mmu-miR-7061-3p

Organism: Mus musculus
Source: DIANA-TarBase v9

Targets supported by HITS-CLIP (1):
- Setd5 (SET domain containing 5)
